Term: ICD10:L73
Species: Homo sapiens
Database: DISEASES (Jensen lab), knowledge channel; confidence from 1 to 5

Genes annotated directly (3):
- PSEN1 (presenilin 1): confidence 5, MedlinePlus
- NCSTN (nicastrin): confidence 5, MedlinePlus
- PSENEN (presenilin enhancer, gamma-secretase subunit): confidence 5, MedlinePlus
